Organism: Homo sapiens
Source: Harmonizome dataset DGIdb Drug Targets 2026
Set type: drug
Association: protein-drug associations by data aggregation and curation
Measurement: association by data aggregation

Genes (1):
CCR10

Set: CCL27
chemokine (C-C motif) ligand 27. This gene is one of several CC cytokine genes clustered on the p-arm of chromosome 9. Cytokines are a family of secreted proteins involved in immunoregulatory and inflammatory processes. The CC cytokines are proteins characterized by two adjacent cysteines. The protein encoded by this gene is chemotactic for skin-associated memory T lymphocytes. This cytokine may also play a role in mediating homing of lymphocytes to cutaneous sites. It specifically binds to chemokine receptor 10 (CCR10). Studies of a similar murine protein indicate that these protein-receptor interactions have a pivotal role in T cell-mediated skin inflammation. [provided by RefSeq, Sep 2014] (NCBI Entrez Gene Database, 10850)
Link: https://dgidb.org/results?searchType=drug&searchTerms=CCL27
